Compound: PD089923
Species: Homo sapiens
Database: Probes & Drugs

Targets (4):
- DRD1 (dopamine receptor D1): biochemical pActivity 5.68
- DRD2 (dopamine receptor D2): cellular pActivity 5.37
- DRD3 (dopamine receptor D3): cellular pActivity 5.89
- DRD4 (dopamine receptor D4): cellular pActivity 7.68
